# GO0070528 protein kinase c signaling cascade

Organism: Mus musculus
Source: miEAA, miRWalk GO mature

microRNAs (2):
mmu-miR-301b-3p mmu-miR-7b-5p
